# chr12 5317528 5317608

Organism: Gallus gallus
Source: miEAA, miRBase Cluster precursor

microRNAs (2):
- gga-mir-12221-2
- gga-mir-12221-1
